Organism: Homo sapiens
Source: MSigDB 2026.2.Hs, GO biological process

Members (16):
- APPBP2 (amyloid beta precursor protein binding protein 2)
- CUL2 (cullin 2)
- CUL4A (cullin 4A)
- DCAF12 (DDB1 and CUL4 associated factor 12)
- ELOB (elongin B)
- ELOC (elongin C)
- FEM1A (fem-1 homolog A)
- FEM1B (fem-1 homolog B)
- FEM1C (fem-1 homolog C)
- KLHDC1 (kelch domain containing 1)
- KLHDC10 (kelch domain containing 10)
- KLHDC2 (kelch domain containing 2)
- KLHDC3 (kelch domain containing 3)
- PRAME (PRAME nuclear receptor transcriptional regulator)
- RBX1 (ring-box 1)
- TRPC4AP (transient receptor potential cation channel subfamily C member 4 associated protein)

Gene list: GOBP_UBIQUITIN_DEPENDENT_PROTEIN_CATABOLIC_PROCESS_VIA_THE_C_END_DEGRON_RULE_PATHWAY
ubiquitin-dependent protein catabolic process via the C-end degron rule pathway
Exact source: GO:0140627
